Prkaa1
Mus musculus, miEAA, miRTarBase mature

microRNAs (8):
mmu-miR-101b-3p, mmu-miR-144-3p, mmu-miR-291b-3p, mmu-miR-340-5p, mmu-miR-350-3p, mmu-miR-451a, mmu-miR-669f-3p, mmu-miR-875-5p
